Disease: Multiple Endocrine Neoplasia
Species: Homo sapiens
Database: DisGeNET, all sources
UMLS: C0027662
Class: Neoplastic Process

Score 0.3 or more (3):
RET, CDKN1B, MEN1

Score 0.1 to 0.3 (2):
GHSR, GHRL

Score below 0.1, mostly text-mined (60):
- CALCA (calcitonin related polypeptide alpha)
- VHL (von Hippel-Lindau tumor suppressor)
- CASR (calcium sensing receptor)
- IFI27 (interferon alpha inducible protein 27)
- PRKAR1A (protein kinase cAMP-dependent type I regulatory subunit alpha)
- PSMD9 (proteasome 26S subunit, non-ATPase 9)
- PTH (parathyroid hormone)
- CIB1 (calcium and integrin binding 1)
- ZNRD2 (zinc ribbon domain containing 2)
- DCTN6 (dynactin subunit 6)
- TMED7 (transmembrane p24 trafficking protein 7)
- TICAM2 (TIR domain containing adaptor molecule 2)
- TMED7-TICAM2 (TMED7-TICAM2 readthrough)
- H3P23 (H3 histone pseudogene 23)
- FGF2 (fibroblast growth factor 2)
- GAST (gastrin)
- GDNF (glial cell derived neurotrophic factor)
- HPT (hypoparathyroidism)
- POMC (proopiomelanocortin)
- PPY (pancreatic polypeptide)
- SDHB (succinate dehydrogenase complex iron sulfur subunit B)
- SST (somatostatin)
- AIP (AHR interacting HSP90 co-chaperone)
- CDC73 (cell division cycle 73)
- ARR3 (arrestin 3)
- BCL2 (BCL2 apoptosis regulator)
- CALB1 (calbindin 1)
- CDKN2A (cyclin dependent kinase inhibitor 2A)
- CDKN2C (cyclin dependent kinase inhibitor 2C)
- CDKN3 (cyclin dependent kinase inhibitor 3)
- CXADR (CXADR cell adhesion molecule)
- SARDH (sarcosine dehydrogenase)
- FUT4 (fucosyltransferase 4)
- GNAS (GNAS complex locus)
- GRN (granulin precursor)
- SMAD3 (SMAD family member 3)
- MEA1 (male-enhanced antigen 1)
- NF1 (neurofibromin 1)
- PTEN (phosphatase and tensin homolog)
- PTPN11 (protein tyrosine phosphatase non-receptor type 11)
- RENBP (renin binding protein)
- RPA2 (replication protein A2)
- RYK (receptor like tyrosine kinase)
- SDHC (succinate dehydrogenase complex subunit C)
- SDHD (succinate dehydrogenase complex subunit D)
- SLC8A1 (solute carrier family 8 member A1)
- SORD (sorbitol dehydrogenase)
- SPG7 (SPG7 matrix AAA peptidase subunit, paraplegin)
- TP53 (tumor protein p53)
- ZNF22 (zinc finger protein 22)
- PDE8B (phosphodiesterase 8B)
- NR1I3 (nuclear receptor subfamily 1 group I member 3)
- TRIM13 (tripartite motif containing 13)
- FRS2 (fibroblast growth factor receptor substrate 2)
- SDS (serine dehydratase)
- SMUG1 (single-strand-selective monofunctional uracil-DNA glycosylase 1)
- PDE11A (phosphodiesterase 11A)
- GFRA4 (GDNF family receptor alpha 4)
- CD109 (CD109 molecule)
- CXADRP1 (CXADR pseudogene 1)
